ETV7 (Homo sapiens): relations recorded in curated interaction databases

ETV7 interacts with AIFM1 (IntAct/BioGRID) [PMID 35140242]; ATXN1L (IntAct/BioGRID) [PMID 35140242]; CCL24 (IntAct) [PMID 33179750]; CHD7 (IntAct/BioGRID) [PMID 35140242]; DPF3 (IntAct/BioGRID) [PMID 35140242]; EHMT2 (IntAct/BioGRID) [PMID 35140242]; ETV6 (IntAct/BioGRID) [PMID 26186194, 28514442, 33961781, 35140242]; HIRA (IntAct/BioGRID) [PMID 35140242]; HIVEP1 (IntAct/BioGRID) [PMID 35140242]; HNRNPUL1 (IntAct/BioGRID) [PMID 35140242]; IL23A (IntAct) [PMID 33179750]; IRF4 (IntAct/BioGRID) [PMID 20211142]; KDM2B (IntAct/BioGRID) [PMID 35140242]; L3MBTL1 (BioGRID/HPRD) [PMID 12588862]; LRPAP1 (IntAct/BioGRID) [PMID 21988832]; MNX1 (IntAct/BioGRID) [PMID 35140242]; MORC4 (IntAct/BioGRID) [PMID 35140242]; NFIA (IntAct/BioGRID) [PMID 35140242]; NFIB (IntAct/BioGRID) [PMID 35140242]; NFIC (IntAct/BioGRID) [PMID 35140242]; NKX2-4 (IntAct/BioGRID) [PMID 35140242]; NR2C1 (IntAct/BioGRID) [PMID 35140242]; PDLIM7 (IntAct/BioGRID) [PMID 26186194, 28514442, 33961781]; RBM11 (IntAct/BioGRID) [PMID 35140242]; RICTOR (IntAct) [PMID 24036451].
ETV7 interacts with RPTOR (IntAct) [PMID 24036451]; SATB2 (IntAct/BioGRID) [PMID 35140242]; VTN (IntAct/BioGRID) [PMID 21988832]; WT1 (IntAct/BioGRID) [PMID 27229929]; ZNF644 (IntAct/BioGRID) [PMID 35140242].